PD179226
Homo sapiens, Probes & Drugs

Targets (4):
- CHRNA4 (cholinergic receptor nicotinic alpha 4 subunit): biochemical pActivity 4.62
- BCHE (butyrylcholinesterase): biochemical pActivity 5.22
- CHRNB2 (cholinergic receptor nicotinic beta 2 subunit): biochemical pActivity 4.62
- ACHE (acetylcholinesterase (Yt blood group)): biochemical pActivity 5.7
